Kinase: TSSK4 (testis specific serine kinase 4)
Species: Homo sapiens
Database: KEA3, PhosphoSitePlus 2021 library
Content: substrates from PhosphoSitePlus

Substrates (1):
CREB1
